positive regulation of metaphase/anaphase transition of meiotic cell cycle (GO:1902104)
Caenorhabditis elegans, WormEnrichr library Coexpression Predicted GO Biological Process 2018

Set type: genes predicted for the term from their co-expression with genes already linked to it

Genes (108):
- abi-1 (SH3 domain-containing protein)
- act-2 (Actin-2)
- ani-1 (Anillin-like protein 1)
- apr-1 (Adenomatous polyposis coli protein;Adenomatous polyposis coli protein-related protein 1)
- ccr-4 (poly(A)-specific ribonuclease)
- cdk-2 (Cyclin-dependent kinase 2;cyclin-dependent kinase)
- ced-3 (Cell death protein 3 subunit p17)
- ced-9 (Apoptosis regulator ced-9)
- chin-1 (Chimerin 2)
- chk-1 (Serine/threonine-protein kinase chk-1)
- cpg-1 (Chondroitin proteoglycan 1)
- crml-1 (CARMIL pleckstrin homology domain-containing protein)
- cyb-1 (G2/mitotic-specific cyclin-B1)
- cyk-4 (Rac GTPase-activating protein 1)
- daf-18 (Phosphatidylinositol 3,4,5-trisphosphate 3-phosphatase and dual-specificity protein phosphatase daf-18)
- ddx-17 (RNA helicase)
- dpy-28 (Condensin complex subunit 1)
- drsh-1 (Ribonuclease 3)
- dscc-1 (Sister chromatid cohesion protein DCC1)
- dsh-2 (DiSHevelled related)
- efl-1 (E2F/DP family winged-helix DNA-binding domain-containing protein)
- emb-5 (Suppressor of Ty 6 homolog)
- ergo-1 (Piwi domain-containing protein;Piwi-like protein ergo-1)
- fem-2 (Protein phosphatase fem-2)
- fzy-1 (WD repeat-containing protein fzy-1)
- gld-3 (Defective in germ line development protein 3)
- glp-1 (glp-1/Notch intracellular domain)
- gon-14 (HAT C-terminal dimerization domain-containing protein)
- gpd-1 (Glyceraldehyde-3-phosphate dehydrogenase 1)
- hat-1 (Histone acetyltransferase type B catalytic subunit)
- hcp-1 (HoloCentric chromosome binding Protein)
- him-1 (Structural maintenance of chromosomes protein 1)
- hrde-1 (Argonaute protein hrde-1)
- hsr-9 (Protein hsr-9)
- icp-1 (Inner centromere protein ARK-binding domain-containing protein)
- ifet-1 (Translational repressor ifet-1)
- ima-1 (Importin subunit alpha-1)
- ima-2 (Importin subunit alpha-2)
- imb-2 (Importin N-terminal domain-containing protein)
- isw-1 (Chromatin-remodeling complex ATPase chain isw-1)
- kin-4 (non-specific serine/threonine protein kinase)
- lex-1 (Tat-binding homolog 7)
- lin-35 (Retinoblastoma-like protein homolog lin-35)
- lin-54 (CRC domain-containing protein;Protein lin-54)
- marc-3 (E3 ubiquitin-protein ligase marc-3)
- mcd-1 (Modifier of cell death)
- mcm-10 (Protein MCM10 homolog)
- mcm-4 (DNA replication licensing factor mcm-4)
- mcm-7 (DNA replication licensing factor MCM7)
- meg-1 (Protein meg-1)
- meg-2 (Protein meg-2)
- mes-1 (Protein mes-1)
- mex-1 (C3H1-type domain-containing protein)
- mex-5 (Zinc finger protein mex-5)
- mlh-1 (DNA mismatch repair protein S5 domain-containing protein)
- mre-11 (Double-strand break repair protein mre-11)
- mrp-4 (Multidrug resistance-associated protein 1)
- nasp-2 (Tetratricopeptide SHNi-TPR domain-containing protein)
- nmy-2 (Myosin-11)
- npp-10 (Nuclear pore complex protein Nup98)
- npp-14 (Nuclear pore complex protein 14)
- npp-3 (Nuclear Pore complex Protein)
- npp-5 (Nuclear pore complex protein 5)
- npp-8 (Nucleoporin Nup133/Nup155-like C-terminal domain-containing protein;Nucleoporin Nup133/Nup155-like N-terminal domain-containing protein;Nucleoporin_N domain-containing protein)
- oma-2 (CCCH-type zinc finger protein oma-2)
- orc-1 (Origin recognition complex subunit 1)
- par-4 (Serine/threonine-protein kinase par-4)
- pcn-1 (Proliferating cell nuclear antigen)
- phf-10 (PHD finger protein 10;PHD-type domain-containing protein)
- pie-1 (Pharynx and intestine in excess protein 1)
- pig-1 (Maternal embryonic leucine zipper kinase)
- plk-1 (Serine/threonine-protein kinase plk-1)
- pold-1 (DNA polymerase delta catalytic subunit)
- pole-1 (DNA polymerase epsilon catalytic subunit)
- pos-1 (RNA-binding protein pos-1)
- puf-5 (Pumilio domain-containing protein 5)
- puf-6 (Pumilio domain-containing protein 6)
- rad-51 (DNA repair protein RAD51 homolog)
- rae-1 (mRNA export factor rae-1)
- ran-1 (GTP-binding nuclear protein ran-1)
- rga-3 (Rho-GAP domain-containing protein)
- rnr-1 (Ribonucleoside-diphosphate reductase large subunit)
- scc-1 (Sister chromatid cohesion protein 1)
- sep-1 (Separin homolog sep-1)
- sin-3 (Paired amphipathic helix protein sin-3)
- sinh-1 (Stress-activated map kinase-interacting protein 1 homolog)
- skp-1 (mammalian SKIP (Ski interacting protein) homolog)
- srgp-1 (Rho-GAP domain-containing protein)
- sun-1 (Sun domain-containing protein 1)
- sup-17 (Disintegrin and metalloproteinase domain-containing protein 10 homolog)
- T19H12.2 (Acidic leucine-rich nuclear phosphoprotein 32-related protein 2)
- tba-1 (Tubulin alpha chain)
- tba-2 (Tubulin alpha-2 chain)
- tim-1 (Protein timeless homolog)
- tlk-1 (Protein kinase domain-containing protein;Serine/threonine-protein kinase tousled-like 1)
- top-2 (DNA topoisomerase 2 top-2)
- uba-2 (SUMO-activating enzyme subunit uba-2)
- ubr-5 (E3 ubiquitin-protein ligase UBR5)
- ulp-2 (Ubiquitin-like protease 2;Ubiquitin-like protease family profile domain-containing protein)
- unc-40 (Netrin receptor unc-40)
- unc-71 (Disintegrin and metalloproteinase domain-containing protein unc-71)
- usip-1 (U6 snRNA-specific terminal uridylyltransferase)
- wee-1.3 (Membrane-associated tyrosine- and threonine-specific cdc2-inhibitory kinase wee-1.3)
- wve-1 (WH2 domain-containing protein;Wiskott-Aldrich syndrome protein family member)
- xpo-1 (Exportin-1 C-terminal domain-containing protein;Importin N-terminal domain-containing protein)
- zen-4 (Kinesin-like protein)
- zwl-1 (Protein zwilch homolog)
- zyg-9 (Zygote defective protein 9)
